abnormal kidney morphology
Xenopus tropicalis, Xenbase phenotype annotations

Any unspecified morphological anomaly of the kidney, such as, for example, abnormal shape or colour.

Identifier: XPO:0102198
Synonyms: abnormal morphology of kidney

Genes whose perturbation gives this phenotype (4):
- dlg5 (discs large homolog 5): morpholino injection PMID:32631816; CRISPR PMID:32631816
- ift172 (intraflagellar transport 172): CRISPR PMID:34548398
- ift70a (intraflagellar transport 70a): CRISPR PMID:34548398
- ift80 (intraflagellar transport 80): CRISPR PMID:34548398
